Organism: Homo sapiens
Source: miEAA, GO Annotations indirect mature

microRNAs (3):
hsa-miR-196a-5p, hsa-miR-99b-5p, hsa-miR-1-3p

microRNA set: ornithine-oxo-acid transaminase activity (GO:0004587)
